Organism: Saccharomyces cerevisiae
Source: YeastCyc, ConsensusPathDB

Genes (1):
ADO1

Pathway: adenine and adenosine salvage VI
